GPC3 (Homo sapiens): relations recorded in MSigDB transcription factor motif sets

GPC3 has its expression controlled by CDC5L; EN1; FOXO4; GTF2A1; GTF2A2; HOXA4; JUN; KAT2B; LEF1; MAX; MAZ; MEIS1; MIF; MYC; MYCN; PAX2; PCBP1; POU1F1; POU2F1; RFX1; SMAD3; SP1; STAT3; TFCP2; TLX2.
GPC3 has its expression controlled by VDR; VSX1; ZEB1.